Cleft Lip
Homo sapiens, Harmonizome dataset DisGeNET Gene-Disease Associations

Link: https://www.disgenet.org/browser/0/1/0/C1298692
Set type: disease
Association: gene-disease associations curated from genetic association studies
Measurement: genetic association by data aggregation from genome-wide association and other genetic association studies

Genes (250):
WNT10A, DYNC2H1, ARID3B, TGFA, MKNK2, NHLH1, JAM3, MTR, NUP107, RPS26, DEFB1, FPGS, PTPN11, VIRMA, UBL7, PAX9, RARA, FGFR2, SF3B4, FGF12, MYC, SHROOM3, GPC4, TACC1, MASP1,
WDR35, POLR1D, RBP4, FLNB, SHTN1, F13A1, DYNC2I2, FGF18, NUCLEOLIN, IQSEC2, NSMF, TYMS, GSTM1, FGFRL1, MMP9, MKS1, NAT1, MED12, GOSR2, MID1, RPGRIP1L, BCOR, MMP1, TFAP2A, TXNL4A,
PTCH2, EPHX1, TXNDC16, IFT80, SUMO1, COL21A1, TCOF1, NEK2, CCL2, COLEC10, TBCA, RFC1, EFNB1, LETM1, SALL4, FGF7, TCTN2, SMOC1, EPG5, PDGFC, PHF8, CHD7, FGFR3, FSBP, POMT1,
EPHA3, DHODH, ADTRP, SEMA3E, GRHL3, MEIS2, EVC2, UVRAG, TTF2, VPS13B, MTHFR, POMT2, CALML3, SLC29A3, SPECC1L, TGDS, TBX22, STK3, CILK1, FGF10, DYNC2I1, MTMR3, ARHGAP29, NOS3, MYH14,
RSPO2, FREM2, SMC1A, FILIP1L, IFT57, GADD45G, PROKR2, FBXO11, CMSS1, PLEKHA5, AXIN2, TCN2, POLR1C, KLHL7, VAX1, CSRP3, DEPDC5, ACTB, LARGE1, EPHB3, NBN, SFI1, SH3BP4, GNB1L, GRIP1,
PAX3, BCL3, NAA25, CEP120, ERBB4, FGF2, FKTN, DNTT, FGF3, DROSHA, BMP4, GLI3, UTP25, FGFR1, UBB, COL8A1, GSTP1, FGF8, PHGDH, INTU, TGFB1, FOXE1, GAD1, FLII, CRISPLD2,
NR1D1, BHMT2, WNT9B, THADA, RUNX2, RIPK4, ESRP2, CYP26C1, TMCO1, TGFB3, NECTIN1, STAG2, PTCH1, COLEC11, TRAF3IP3, MEOX1, FAABTP, RPS19, SEMA4D, EVC, NELFA, LMX1B, MTHFS, DMD, PLEKHA7,
CTBP1, TP63, ESCO2, RYK, FGF1, MSX1, FRAS1, CDON, CPLANE1, MAFB, SLC31A1, RAI1, NRG1, NIPBL, ASXL1, NTN1, GSTT1, NSD2, ABCA4, ESRRG, ZIC2, SHH, GJA1, HHAT, SPRY2,
RPE65, PAX7, ADH1C, GABRB3, NAT2, COTL1, CDH1, SMG9, SYT14, IRF6, GPC3, SUFU, TFAP2B, AMER1, MSX2, KANSL1, CLK3, SLC19A1, PORCN, WNT3, GREM1, CKAP4, BARX1, TMCO4, FGF9,
TBX2, THRA, NSDHL, CPLX1, RAD54B, CRNKL1, PDPK1, FGD1, DEAF1, WNT4, TRRAP, RPL5, TOX3, CYRIA, JUP, EIF2S3, FKRP, ZSWIM6, SLC25A21, ELAVL2, C2CD3, ARHGAP31, B3GLCT, FOXC2, NAA10
